maturation of 5.8S rRNA
Mus musculus, miEAA, miRPathDB GO Biological process mature

microRNAs (3):
- mmu-miR-1a-3p
- mmu-miR-206-3p
- mmu-miR-222-3p
